Disease: Cardiomyopathy associated with another disorder
Species: Homo sapiens
Database: DisGeNET, all sources
UMLS: C1689817
Class: Disease or Syndrome

Score below 0.1, mostly text-mined (10):
- MYH7 (myosin heavy chain 7)
- APRT (adenine phosphoribosyltransferase)
- ACE (angiotensin I converting enzyme)
- DMD (dystrophin)
- LAMP2 (lysosome associated membrane protein 2)
- MFAP1 (microfibril associated protein 1)
- SLC5A1 (solute carrier family 5 member 1)
- TAFAZZIN (tafazzin, phospholipid-lysophospholipid transacylase)
- MGA (MAX dimerization protein MGA)
- TMEM70 (transmembrane protein 70)
